# CHRND

Organism: Homo sapiens
Source: Harmonizome dataset Pathway Commons Protein-Protein Interactions
Set type: interacting protein
Association: protein-protein associations from low-throughput or high-throughput protein-protein interaction data
Measurement: association by data aggregation

cholinergic receptor, nicotinic, delta (muscle). The acetylcholine receptor of muscle has 5 subunits of 4 different types: 2 alpha and 1 each of beta, gamma and delta subunits. After acetylcholine binding, the receptor undergoes an extensive conformation change that affects all subunits and leads to opening of an ion-conducting channel across the plasma membrane. Defects in this gene are a cause of multiple pterygium syndrome lethal type (MUPSL), congenital myasthenic syndrome slow-channel type (SCCMS), and congenital myasthenic syndrome fast-channel type (FCCMS). Several transcript variants, some protein-coding and some not, have been found for this gene. [provided by RefSeq, Feb 2012] (NCBI Entrez Gene Database, 1144)

Genes (2):
CHRNA1, GRB2

Link: http://www.ncbi.nlm.nih.gov/gene/1144
